# regulation of intracellular signal transduction

Organism: Caenorhabditis elegans
Source: Gene Ontology annotations
Aspect: biological process
Evidence codes: IBA biological aspect of ancestor

Any process that modulates the frequency, rate or extent of intracellular signal transduction.

Genes annotated directly: involved in, IBA (4):
- gap-1 (C2 domain-containing protein;GTPase Activating Protein family;Ras GTPase-activating protein gap-1)
- gap-2 (Ras GTPase-activating protein gap-2)
- ppm-1.D (PPM-type phosphatase domain-containing protein)
- tap-1 (TGF-beta-activated kinase 1 and MAP3K7-binding protein 1)

Further genes annotated to more specific terms (177):
aak-1, aak-2, abl-1, aex-3, agef-1, air-2, alfa-1, atx-3, bir-1, bris-1, cdf-1, cebp-1, chd-3, chin-1, crml-1, csc-1, cst-1, cst-2, cul-1, cyk-3, daf-18, daf-2, ddr-2, denn-4, djr-1.1,
djr-1.2, dock-11, dpl-1, efa-6, efl-1, egl-15, egl-4, eps-8, F09F7.5, F35H12.1, F36F2.1, F39C12.1, F46H5.4, F53A10.2, F54B3.1, farl-11, fem-3, fic-1, flcn-1, flr-4, frm-7, fsn-1, gale-1, gap-3, gba-1,
gba-2, gba-3, gba-4, gbf-1, gcy-22, gcy-6, gei-1, gei-17, gei-4, git-1, grp-1, hda-1, hen-1, hgap-1, hgap-2, hpl-1, hpl-2, inpp-4B, jip-1, K07B1.7, kbrl-1, kin-18, knl-1, ksr-1, lcmt-1,
let-23, let-607, let-756, let-765, lin-15B, lin-18, lip-1, lmtr-2, lmtr-3, lmtr-5, lrk-1, magu-4, max-2, mel-26, mig-15, msp-77, msp-79, nck-1, ndk-1, ned-8, nfm-1, npp-18, npp-20, nprl-2, nprl-3,
octr-1, oma-1, oma-2, otub-4, pak-1, pak-2, pde-1, pde-2, pde-3, pde-4, pde-5, pde-6, pdi-6, pept-1, pmk-1, pod-1, polh-1, ppm-1.A, prk-2, prmt-5, ptp-2, puf-8, raga-1, ragc-1, rbx-1,
rfgp-1, rfl-1, rga-2, rga-8, rgef-1, rheb-1, rhgf-3, rict-1, riok-1, rod-1, rpm-1, scc-2, scc-3, sek-1, sem-5, sesn-1, sipa-1, skr-1, skr-7, slmp-1, smk-1, soc-2, sorf-1, spdl-1, spv-1,
sra-13, stam-1, sur-7, svh-1, svh-2, syd-1, T14E8.2, T26C12.3, tag-243, tpa-1, trf-1, ubc-12, ubc-13, uev-1, ula-1, unc-16, uri-1, vhp-1, W09H1.1, wac-1.1, Y106G6G.2, Y41E3.8, Y54F10BM.13, Y57A10A.31, Y67H2A.2,
Y77E11A.12, zyg-1

Identifier: GO:1902531
Synonyms: regulation of intracellular signaling cascade; regulation of intracellular signaling chain
Parent terms: is a regulation of signal transduction
Regulates: regulates intracellular signal transduction
Child terms with annotated genes: regulation of TOR signaling (29); regulation of hippo signaling (7); regulation of cytoplasmic pattern recognition receptor signaling pathway (2); regulation of canonical NF-kappaB signal transduction (3); regulation of MAPK cascade (39); regulation of calcium-mediated signaling (4); regulation of small GTPase mediated signal transduction (49); regulation of phosphatidylinositol 3-kinase/protein kinase B signal transduction (7); regulation of stress-activated protein kinase signaling cascade (2); regulation of cAMP/PKA signal transduction (6); regulation of endoplasmic reticulum unfolded protein response (7); regulation of non-canonical NF-kappaB signal transduction (1); regulation of signal transduction by p53 class mediator (10); regulation of cell cycle checkpoint (13); negative regulation of intracellular signal transduction (69); positive regulation of intracellular signal transduction (62); regulation of intrinsic apoptotic signaling pathway (11)
